Organism: Mus musculus
Source: Alliance of Genome Resources curated wild-type expression
Aspect: anatomical structure

Genes expressed here (3):
- Adarb1 (adenosine deaminase, RNA-specific, B1): (TS23, RNA in situ) PMID:21267068
- Ccn2 (cellular communication network factor 2): (TS22, immunohistochemistry) PMID:10595311
- Myh11 (myosin, heavy polypeptide 11, smooth muscle): (TS20, RNA in situ) PMID:17452023

Structure: iliac artery
Identifier: EMAPA:17309
Parent terms: is a artery
